# GOBP_GOLGI_TO_ENDOSOME_TRANSPORT

Organism: Mus musculus
Source: MSigDB 2026.2.Mm, GO biological process

Golgi to endosome transport

Members (18):
- Aldh7a1 (aldehyde dehydrogenase family 7, member A1)
- Ap1ar (adaptor-related protein complex 1 associated regulatory protein)
- Ap4m1 (adaptor-related protein complex AP-4, mu 1)
- Armh3 (armadillo-like helical domain containing 3)
- Coro7 (coronin 7)
- Dop1a (DOP1 leucine zipper like protein A)
- Dop1b (DOP1 leucine zipper like protein B)
- Eps15 (EGFR pathway substrate 15)
- Gbf1 (golgi-specific brefeldin A-resistance factor 1)
- Gga2 (golgi associated, gamma adaptin ear containing, ARF binding protein 2)
- Kif16b (kinesin family member 16B)
- Klhl20 (kelch-like 20)
- Mon2 (MON2 homolog, regulator of endosome to Golgi trafficking)
- Rab14 (RAB14, member RAS oncogene family)
- Slc30a6 (solute carrier family 30 (zinc transporter), member 6)
- Sort1 (sortilin 1)
- Sys1 (SYS1 Golgi-localized integral membrane protein homolog (S. cerevisiae))
- Wipi1 (WD repeat domain, phosphoinositide interacting 1)

Exact source: GO:0006895
